# positive regulation of protein secretion

Organism: Pseudomonas aeruginosa PAO1
Source: Gene Ontology annotations
Aspect: biological process
Evidence codes: IDA direct assay; IMP mutant phenotype

Any process that activates or increases the frequency, rate or extent of the controlled release of a protein from a cell.

Genes annotated directly (5):
- PA4857 (hypothetical protein): involved in, IMP PMID:26858696
- ampR (transcriptional regulator AmpR): involved in, IMP PMID:22479525
- typA (regulatory protein TypA): involved in, IMP PMID:23570569
- ppkA (serine/threonine protein kinase PpkA): involved in, IDA PMID:19400797
- psrA (transcriptional regulator PsrA): involved in, IMP PMID:16428760

Identifier: GO:0050714
Synonyms: up regulation of protein secretion; up-regulation of protein secretion; upregulation of protein secretion
Parent terms: is a regulation of protein secretion; is a positive regulation of protein transport; is a positive regulation of secretion by cell
Regulates: positively regulates protein secretion
